microRNA set: SZT2
Species: Homo sapiens
Database: miEAA, NPInter mature

microRNAs (2):
hsa-miR-485-3p, hsa-miR-6884-5p
